# Elf4 (E74 like ETS transcription factor 4)

Organism: Mus musculus
Source: RegNetwork

Targets (1):
- Foxp3 (forkhead box P3)
